Organism: Homo sapiens
Source: GenCC gene-disease validity submissions

Genes (2):
- AKR1C4 (aldo-keto reductase family 1 member C4): limited (autosomal recessive, Ambry Genetics); limited (autosomal recessive, PanelApp Australia) PMID:21802064
- AKR1C2 (aldo-keto reductase family 1 member C2): limited (autosomal recessive, Labcorp Genetics (formerly Invitae)) PMID:21802064; supportive (autosomal recessive, Orphanet) PMID:21802064; limited (autosomal recessive, PanelApp Australia) PMID:21802064 PMID:25322899

Disease: 46,XY disorder of sex development due to testicular 17,20-desmolase deficiency
Identifier: MONDO:0013664
